Other specified congenital anomalies of kidney
Homo sapiens, Enrichr library PheWeb 2019

Set type: genes mapped to variants associated with a trait
Resource: http://pheweb.sph.umich.edu/

Genes (21):
- ABCC2 (ATP binding cassette subfamily C member 2)
- ATP8A1 (ATPase phospholipid transporting 8A1)
- BCL11A (BCL11 transcription factor A)
- CRTAC1 (cartilage acidic protein 1)
- DNMBP (dynamin binding protein)
- EXO1 (exonuclease 1)
- GABRE (gamma-aminobutyric acid type A receptor subunit epsilon)
- GABRG1 (gamma-aminobutyric acid type A receptor subunit gamma1)
- KCNG1 (potassium voltage-gated channel modifier subfamily G member 1)
- LMO1 (LIM domain only 1)
- MAP7 (microtubule associated protein 7)
- MTMR12 (myotubularin related protein 12)
- MYT1L (myelin transcription factor 1 like)
- OR52K2 (olfactory receptor family 52 subfamily K member 2)
- SGCZ (sarcoglycan zeta)
- SLC39A12 (solute carrier family 39 member 12)
- SMYD3 (SET and MYND domain containing 3)
- SPATA16 (spermatogenesis associated 16)
- ZFR (zinc finger RNA binding protein)
- ZMIZ1 (zinc finger MIZ-type containing 1)
- ZMYM1 (zinc finger MYM-type containing 1)
